# ZNF107 (zinc finger protein 107)

Organism: Homo sapiens
Source: ChEA3 tissue library, ovary
Content: genes co-expressed with the factor in samples of this tissue

Co-expressed genes (300):
ZNF680, ZNF138, ZNF92, ZNF644, ZNF148, PHIP, ZMYM2, KRIT1, ZNF292, ZNF800, GTF2I, ZBTB41, ZMYM4, ZNF117, EEA1, RICTOR, ZBTB33, ZNF254, AKAP9, PIK3CA, QSER1, SUCO, TTC21B, ZNF770, DPY19L4,
NRIP1, ARHGAP5, ZC3H11A, SF3B1, MIS18BP1, TMEM260, CAPN7, AFTPH, PHF20L1, LMBRD2, MAP4K3, ZNF518A, ARL5A, ZNF33A, FHIP2A, SP3, EDEM3, WAPL, STAG1, OMA1, RBM27, ZMYM1, PHF6, VPS50, RLF,
SCAF11, CCNT2, DDX6, ALG10B, ALG10, RAB22A, RBM12B, RIF1, HNRNPLL, SPAST, AQR, BIRC6, PPP4R3A, PKN2, GABPA, PPP4R3B, XPO1, SMARCAD1, PUM2, HOOK1, CEP295, ZNF322, VCPIP1, MSL2, ATRX,
FNBP1L, ZBTB44, DCUN1D1, PIK3R4, SMC5, ARID2, THADA, PEX1, TIA1, SIX4, TOP2B, ZMYM6, LIN9, PDS5A, ANKIB1, PMS1, WASL, COP1, ATL2, FRS2, DENND1B, PREPL, ITSN2, PATJ, STAG2,
UBE3A, GOLGB1, U2SURP, GTF2IP4, LMBR1, LRBA, ZNF678, CEP70, ABI2, TRMT1L, SCYL2, PSME4, SKIL, SAMTOR, MANEA, OXR1, CEP97, ZNF91, SASS6, ZNRF2, MOB1A, MORC3, MSH2, ELF2, SLC30A6,
SNX13, FOXN2, ATOSA, PIK3C2A, EIF2AK2, ZNF681, KDM6A, HEATR1, ARFGEF1, NPAT, PPP4R2, THNSL1, CREB1, FBXL3, RBAK, OSBPL8, SLMAP, SLC25A36, PBRM1, PAPOLA, H3-3A, FCHO2, KIAA1143, PURB, PAPOLG,
CARF, MSH3, SOS2, FASTKD1, ATF7IP, DNAJC13, JMJD1C, UBR2, ZZZ3, CAND1, XRN1, VPS13C, ENPP4, HCFC2, MON2, CUL3, LRPPRC, STXBP3, TBL1XR1, TRAPPC8, ASPM, RP11-313J2.1, DCLRE1A, CGGBP1, CUL5,
KANSL1L, SCAF8, ADNP, ZDHHC20, ZNF708, ZNF98, ZNF451, CTDSPL2, MTERF1, TPR, RINT1, NIPBL, MKLN1, ZBTB6, AKAP11, FNIP1, ZFP62, EFCAB14, DNAJC21, G2E3, TRIP11, PCNP, ROCK2, ADD3, FGD4,
RAB11FIP2, LTN1, PCMTD1, MED13, GMCL1, CRNKL1, RASA2, ZNF721, SERP1, TOMM70, ZNF493, SETX, ZNF140, ZNF93, MFN1, FBXL4, ZNF664, OSGEPL1, ZNF182, VEZF1, SCAI, KIF2A, CCDC14, REST, NHLRC2,
AVL9, ZNF730, ZBTB11, PRKCI, EPC2, PPP1R9A, RAB3GAP2, PCMTD2, ZBTB1, UFL1, EPC1, CASD1, ATM, NUP205, RBBP4, KLHL24, C5orf24, PLCG2, BTBD8, NCKAP1, HLTF, FEM1B, INTS8, RALGAPA1, GTF2A1,
CDC14A, ZNF737, PPM1A, WDR26, PLEKHF2, RLIM, BNIP3P40, TRMT13, AHCTF1, ZNF808, TENT2, ETAA1, SESN3, HECTD2, MED23, LATS1, MRPS30, DMXL1, COPB2, PPP2R3A, GLRX5, RANBP17, SLC25A40, CRYBG3, RMP64,
ASH1L, GOLGA4, RAD50, BRWD1, CLOCK, TBK1, MAP9, ZBTB10, CEPT1, FAM133B, POT1, RNF138, IRF2BP2, ATP5MKP1, TRIP12, CASP8AP2, UBR5, PCM1, MAN1A2, CDC42BPA, ZC3H14, MIA3, TMEM106B, USP45, KIF20B
